MCM7 (minichromosome maintenance complex component 7)
Homo sapiens, RegNetwork

Targets (37):
CCNH, CDC45, CDC6, CDC7, CDK7, CDKN1B, CRLS1, DBF4, FHL2, H3-4, MBIP, MCM10, MCM2, MCM3, MCM4, MCM5, MCM6, MCM7, MCM8, MNAT1, NFKBIA, ORC1, ORC2, ORC3, ORC4,
ORC5, ORC6, PLK1, RAD17, RB1, RBL1, RBL2, RBM8A, RPA1, SMC1A, TREX1, UBE3A
